Compounds and their targets, Probes & Drugs
Organism: Homo sapiens
Each line gives the genes, then the name.

CNR1 (biochemical pActivity 8.82; cellular pActivity 8.82) -> Pyrazole derivative 39
CNR1 (biochemical pActivity 8.83); CNR2 (cellular pActivity 6.2) -> Pyrazole derivative 31
CNR1 (biochemical pActivity 8.85; cellular pActivity 9.15) -> PD091205
CNR1 (biochemical pActivity 8.89; cellular pActivity 8.32) -> PD091209
CNR1 (biochemical pActivity 8.91); CNR2 (biochemical pActivity 8.54) -> AM2233
CNR1 (biochemical pActivity 8.92); CNR2 (biochemical pActivity 10.49) -> JWH-051
CNR1 (biochemical pActivity 8.92); CNR2 (biochemical pActivity 7.91) -> JWH 081
CNR1 (biochemical pActivity 8.96; cellular pActivity 10.0) -> PD089625
CNR1 (biochemical pActivity 9.11) -> ?8-THC-C9
CNR1 (biochemical pActivity 9.15; cellular pActivity 9.1) -> PD091353
CNR1 (biochemical pActivity 9.17); KCNH2 (biochemical pActivity 4.98); CNR2 (cellular pActivity 6.26) -> GCC-2680
CNR1 (biochemical pActivity 9.2); CNR2 (biochemical pActivity 5.46) -> PD177949
CNR1 (biochemical pActivity 9.22; cellular pActivity 9.11) -> PD091371
CNR1 (biochemical pActivity 9.24; cellular pActivity 9.7); CNR2 (cellular pActivity 9.4) -> (+)-CP 55,940
CNR1 (biochemical pActivity 9.34); CNR2 (biochemical pActivity 9.16) -> JWH 210
CNR1 (biochemical pActivity 9.52) -> TARANABANT
CNR1 (biochemical pActivity 9.52) -> Pyrazole derivative 38
CNR1 (biochemical pActivity 9.96) -> CP-55244
CNR1 (cellular pActivity 4.77); CNR2 (cellular pActivity 7.07) -> A-INACA
CNR1 (cellular pActivity 4.8) -> PD091078
CNR1 (cellular pActivity 5.13) -> PD089790
CNR1 (cellular pActivity 5.15) -> PD179055
CNR1 (cellular pActivity 5.15); CNR2 (cellular pActivity 5.65) -> EMINDOLE SB
CNR1 (cellular pActivity 5.2) -> O-1821
CNR1 (cellular pActivity 5.25); CNR2 (cellular pActivity 5.1) -> PD092319
CNR1 (cellular pActivity 5.3) -> PD241423
CNR1 (cellular pActivity 5.35); CNR2 (cellular pActivity 6.57) -> Tetrahydromagnolol
CNR1 (cellular pActivity 5.38) -> CB1R antagonist 1
CNR1 (cellular pActivity 5.4) -> PD089792
CNR1 (cellular pActivity 5.4) -> PD241357
CNR1 (cellular pActivity 5.4) -> PD242121
CNR1 (cellular pActivity 5.42) -> PD092108
CNR1 (cellular pActivity 5.42) -> PD092116
CNR1 (cellular pActivity 5.42) -> PD092120
CNR1 (cellular pActivity 5.46); CNR2 (cellular pActivity 5.62) -> PD187735
CNR1 (cellular pActivity 5.47) -> N-(3-Phenyl)propyl-2,2-diphenylacetamide
CNR1 (cellular pActivity 5.54) -> PD179054
CNR1 (cellular pActivity 5.54) -> PD179256
CNR1 (cellular pActivity 5.54); CNR2 (cellular pActivity 7.1) -> PD092313
CNR1 (cellular pActivity 5.55) -> PD089794
